decidualization
Homo sapiens, Harmonizome dataset GeneRIF Biological Term Annotations

The cellular and vascular changes occurring in the endometrium of the pregnant uterus just after the onset of blastocyst implantation. This process involves the proliferation and differentiation of the fibroblast-like endometrial stromal cells into large, polyploid decidual cells that eventually form the maternal component of the placenta. (Gene Ontology, GO_0046697)

Set type: biological term
Association: gene-biological term associations from literature-supported statements describing functions of genes
Measurement: association by literature curation

Genes (77):
- IL11 (interleukin 11)
- IRS2 (insulin receptor substrate 2)
- BMP2 (bone morphogenetic protein 2)
- CDKN1C (cyclin dependent kinase inhibitor 1C)
- DEPP1 (DEPP autophagy regulator 1)
- PRL (prolactin)
- SOCS3 (suppressor of cytokine signaling 3)
- VEGFA (vascular endothelial growth factor A)
- FOXO1 (forkhead box O1)
- HBEGF (heparin binding EGF like growth factor)
- IGFBP4 (insulin like growth factor binding protein 4)
- KLF12 (KLF transcription factor 12)
- SOD2 (superoxide dismutase 2)
- ERBB4 (erb-b2 receptor tyrosine kinase 4)
- FKBP5 (FKBP prolyl isomerase 5)
- NR5A2 (nuclear receptor subfamily 5 group A member 2)
- INHBA (inhibin subunit beta A)
- CGA (glycoprotein hormones, alpha polypeptide)
- CORIN (corin, serine peptidase)
- IGF1 (insulin like growth factor 1)
- LEFTY1 (left-right determination factor 1)
- INHA (inhibin subunit alpha)
- IGF2BP1 (insulin like growth factor 2 mRNA binding protein 1)
- SPP1 (secreted phosphoprotein 1)
- IRS1 (insulin receptor substrate 1)
- ETS1 (ETS proto-oncogene 1, transcription factor)
- SLC2A1 (solute carrier family 2 member 1)
- TRPC1 (transient receptor potential cation channel subfamily C member 1)
- IGFBPL1 (insulin like growth factor binding protein like 1)
- IFNGR1 (interferon gamma receptor 1)
- PLD1 (phospholipase D1)
- FKBP4 (FKBP prolyl isomerase 4)
- RARRES2 (retinoic acid receptor responder 2)
- CEBPB (CCAAT enhancer binding protein beta)
- CTNNB1 (catenin beta 1)
- TGFB1 (transforming growth factor beta 1)
- SMAD3 (SMAD family member 3)
- UCN (urocortin)
- TERF2IP (TERF2 interacting protein)
- MMP7 (matrix metallopeptidase 7)
- DKK1 (dickkopf Wnt signaling pathway inhibitor 1)
- PHB2 (prohibitin 2)
- TWIST1 (twist family bHLH transcription factor 1)
- EBAG9 (estrogen receptor binding site associated antigen 9)
- BMP7 (bone morphogenetic protein 7)
- RAPGEF3 (Rap guanine nucleotide exchange factor 3)
- EGFR (epidermal growth factor receptor)
- FOXO3 (forkhead box O3)
- HAND2 (heart and neural crest derivatives expressed 2)
- CCL24 (C-C motif chemokine ligand 24)
- TBX21 (T-box transcription factor 21)
- CGB3 (chorionic gonadotropin subunit beta 3)
- SMAD2 (SMAD family member 2)
- WNT4 (Wnt family member 4)
- STAT3 (signal transducer and activator of transcription 3)
- LIF (LIF interleukin 6 family cytokine)
- WWTR1 (WW domain containing transcription regulator 1)
- SRC (SRC proto-oncogene, non-receptor tyrosine kinase)
- PROK1 (prokineticin 1)
- SFRP4 (secreted frizzled related protein 4)
- TGFB3 (transforming growth factor beta 3)
- PCSK5 (proprotein convertase subtilisin/kexin type 5)
- ADAMTS1 (ADAM metallopeptidase with thrombospondin type 1 motif 1)
- IGFBP1 (insulin like growth factor binding protein 1)
- SCARA5 (scavenger receptor class A member 5)
- PTHLH (parathyroid hormone like hormone)
- GATA3 (GATA binding protein 3)
- HOXA10 (homeobox A10)
- INHBB (inhibin subunit beta B)
- LEFTY2 (left-right determination factor 2)
- SLCO2A1 (solute carrier organic anion transporter family member 2A1)
- IGF2 (insulin like growth factor 2)
- STAT5A (signal transducer and activator of transcription 5A)
- HTRA4 (HtrA serine peptidase 4)
- LHCGR (luteinizing hormone/choriogonadotropin receptor)
- IDO1 (indoleamine 2,3-dioxygenase 1)
- CALD1 (caldesmon 1)
